Organism: Homo sapiens
Source: LncTarD

Positively regulated targets (1):
- CRLS1 (cardiolipin synthase 1): Hepatocellular carcinoma, ceRNA(miR-5581-3p), cell proliferation(+);cell invasion(+);cell migration(+); PMID 30825207

Negatively regulated targets (1):
- CTNNB1 (catenin beta 1): Tongue squamous cell carcinoma, cell proliferation(+);cell invasion(+);WNT/beta-catenin signaling pathway(+); PMID 30854692

Regulator (lncRNA or gene): SPAAR (small regulatory polypeptide of amino acid response)
